Organism: Homo sapiens
Source: Enrichr library Rummagene transcription factors
Set type: gene sets mined from supplementary tables of open-access papers
Resource: https://rummagene.com/

Genes (48):
ABCC2, ANKRD2, ARHGAP19, AVPI1, BLNK, BLOC1S2, CHUK, CNNM1, COX15, CPN1, CRTAC1, CUTC, CWF19L1, DNMBP, DNTT, ENTPD7, ERLIN1, EXOSC1, FRAT1, FRAT2, GOLGA7B, GOT1, HOGA1, HPS1, HPSE2,
LCOR, LOXL4, MMS19, MORN4, NKX2-3, OPALIN, PGAM1, PGAM4, PI4K2A, PIK3AP1, PKD2L1, PYROXD2, R3HCC1L, RRP12, SCD, SFRP5, SLC25A28, SLIT1, TLL2, TM9SF3, UBTD1, ZDHHC16, ZFYVE27

Set: PMC3348545-NIHMS263168-supplement-3.pdf-279-ZNF518A ZNF518A
Study: PMC3348545
